Bacillus phage B4: curated Gene Ontology annotations
Source: UniProt-GOA
Evidence codes: IDA direct assay

peptidoglycan stem peptide endopeptidase activity (molecular function, GO:0061786)
- lysB4 (SH3b domain-containing protein): enables, IDA PMID:22416675
